Curated Gene Ontology annotations of one organism
Evidence codes: EXP inferred from experiment

plasma membrane (cellular component, GO:0005886)
- stsC (Somaliensene A/B synthase): located in, EXP PMID:29553734

Organism: Streptomyces somaliensis DSM 40738
